# VEZF1 (vascular endothelial zinc finger 1)

Organism: Homo sapiens
Source: ChEA3 tissue library, prostate
Content: genes co-expressed with the factor in samples of this tissue

Co-expressed genes (299):
RNMT, SPIRE1, SERTAD2, PATL1, ZC3H12C, CAPN2, HIF1A, LMO7, MAP4K5, ARHGAP42, MED14, SPAG9, ASAP1, TEAD1, CLINT1, PARD3, GNA13, SPRED2, TBC1D23, MED13, OTUD4, CSNK2A2, FBXO34, ZNF281, WAPL,
PTPN12, MET, KLF10, YES1, ELK3, MAX, CDCP1, USP12, ITCH, KPNA4, SIX4, SCRN1, RBM27, MYOF, FGD6, PIK3CA, TNFRSF21, KTN1, TRMT6, CAB39, SCAF4, FRMD6, RAB22A, AFAP1, PPTC7,
NHS, NRIP1, TAF2, BMAL2, RIPK2, MYO1B, NCOA3, ITGA2, UGDH, RPS6KB1, AKAP12, SOS2, MALL, LPAR1, BIRC3, NCEH1, SS18, MYL12A, HNRNPH3, ARSJ, PPP4R1, PSEN1, ZSWIM6, GPATCH8, ETS1,
UGCG, METTL4, GLIPR1, SYNJ2, AGFG1, ELF1, TES, PAX9, MAP3K7, CHRAC1, CCDC6, FAM3C, PTK2, TLK2, ARL14, ITGB1, FERMT2, ERO1A, SAV1, SMAD3, SLK, HIVEP2, CLOCK, ANXA5, STK17A,
CCDC68, NRBF2, WWTR1, NIPA1, MTRR, SLC36A4, KIAA1549L, ZBTB2, ARHGAP21, SERPINB8, PRKCI, ROCK2, CORO1C, NIN, PSMA3, TSPAN3, AP3M1, GAREM1, INO80, ITGB1P1, SIPA1L1, TAB2, CYRIB, SMURF2, EXT1,
CCNYL1, NOC3L, WWC2, C2CD2, PDZD8, TM4SF1, EFR3A, FUT8, MAP4K4, SP1, UBASH3B, SOCS6, GPAT3, GLIS3, MIB1, NR2C1, CCDC82, SIRT1, C3orf52, PRRC2C, WASL, EID3, NUMB, ICE1, PTPN2,
MBIP, BACE2, AHR, IFNA20P, DPY19L1, FBXO30, MMD, PIBF1, MOB1A, TRIO, ANXA2, SLC15A4, TXNRD1, LHFPL2, LGALS3, N4BP1, RP11-62J1.3, PANX1, TPM4, TRIP12, PLAGL2, RP11-530N7.2, NIPBL, FOSL1, PRDM4,
PAPOLA, EZR, C1GALT1, SERPINB7, IFIT5, IGF2BP2, SWAP70, BACH1, MSN, TWSG1, PPP4R3A, YWHAZ, ZBTB21, DNTTIP1, FGF2, MYL12B, RHEB, VIRMA, ADGRE5, SEC14L1, PTTG1IP, POU1F1, EXOC2, ZFR, CLCF1,
POGLUT3, PTBP3, RAB1A, SQOR, APP, SNX9, CREB5, GORASP2, TASOR, USP38, GCLM, SGCE, NUP153, PHF20L1, ABLIM3, FAM149B1, TFCP2, PHLDB2, BRAP, EPS8, KLHL5, PITPNB, VPS4B, CD59, SAMD8,
DKK1, CD55, TP53BP2, RP11-640B6.1, YME1L1, ACTR2, ABCC3, VCL, ZNF185, TRMT5, CD274, BRWD3, ERLIN1, PLS3, KBTBD2, CD44, CREM, XRN2, VTI1B, IQGAP1, GPR39, MIMS1, RCOR1, WFDC10B, FNDC3B,
SNX6, VAPA, SGPL1, ALOXE3, WFDC13, CD63, ACSL4, ANO6, PTP4A2, NCOA7, SMARCA1, DESI2, SLC41A2, SENP1, SPRED1, CLTC, RBM7, UTP20, NOP56P3, DYRK1A, HMG20A, KCTD9, ELF4, PMAIP1, CCNK,
MAP4K3, CTSA, CRIM1, NCKAP1, EHD4, CTD-2509G16.3, SMCO2, ECD, ACVR1, NFE2L3, NAA30, ZNF22, CHUK, AFTPH, PLIN2, RIOK3, PROSER1, C18ORF21, HMOX1, HRH1, PALS1, SEC24B, NR3C1, PDP1
